# Loss of Function of TGFBR1 in Cancer

Organism: Homo sapiens
Source: Harmonizome dataset Reactome Pathways 2014
Set type: pathway

Genes (70):
- BAMBI (BMP and activin membrane bound inhibitor)
- JUNB (JunB proto-oncogene, AP-1 transcription factor subunit)
- TGIF1 (TGFB induced factor homeobox 1)
- SMAD4 (SMAD family member 4)
- SKI (SKI proto-oncogene)
- SMAD2 (SMAD family member 2)
- UBE2M (ubiquitin conjugating enzyme E2 M)
- PPP1R15A (protein phosphatase 1 regulatory subunit 15A)
- UBE2D1 (ubiquitin conjugating enzyme E2 D1)
- PPM1A (protein phosphatase, Mg2+/Mn2+ dependent 1A)
- PPP1CB (protein phosphatase 1 catalytic subunit beta)
- CDK9 (cyclin dependent kinase 9)
- PPP1CC (protein phosphatase 1 catalytic subunit gamma)
- F11R (F11 receptor)
- CGN (cingulin)
- CCNC (cyclin C)
- TGIF2 (TGFB induced factor homeobox 2)
- SMAD7 (SMAD family member 7)
- ARHGEF18 (Rho/Rac guanine nucleotide exchange factor 18)
- PPP1CA (protein phosphatase 1 catalytic subunit alpha)
- FURIN (furin, paired basic amino acid cleaving enzyme)
- RPS27A (ribosomal protein S27a)
- NEDD4L (NEDD4 like E3 ubiquitin protein ligase)
- SKIL (SKI like proto-oncogene)
- CCNT1 (cyclin T1)
- PARD3 (par-3 family cell polarity regulator)
- XPO1 (exportin 1)
- TFDP2 (transcription factor Dp-2)
- TGFBR2 (transforming growth factor beta receptor 2)
- TGFB1 (transforming growth factor beta 1)
- UBB (ubiquitin B)
- HDAC1 (histone deacetylase 1)
- RBL1 (RB transcriptional corepressor like 1)
- FKBP1A (FKBP prolyl isomerase 1A)
- MEN1 (menin 1)
- ZFYVE9 (zinc finger FYVE-type containing 9)
- SERPINE1 (serpin family E member 1)
- CDK8 (cyclin dependent kinase 8)
- RNF111 (ring finger protein 111)
- USP9X (ubiquitin specific peptidase 9 X-linked)
- SMAD3 (SMAD family member 3)
- NCOR2 (nuclear receptor corepressor 2)
- NEDD8 (NEDD8 ubiquitin like modifier)
- PMEPA1 (prostate transmembrane protein, androgen induced 1)
- TRIM33 (tripartite motif containing 33)
- WWTR1 (WW domain containing transcription regulator 1)
- STRAP (serine/threonine kinase receptor associated protein)
- RHOA (ras homolog family member A)
- CBL (Cbl proto-oncogene)
- TGFBR1 (transforming growth factor beta receptor 1)
- E2F5 (E2F transcription factor 5)
- PARP1 (poly(ADP-ribose) polymerase 1)
- PARD6A (par-6 family cell polarity regulator alpha)
- CCNT2 (cyclin T2)
- UBC (ubiquitin C)
- UCHL5 (ubiquitin C-terminal hydrolase L5)
- STUB1 (STIP1 homology and U-box containing protein 1)
- TFDP1 (transcription factor Dp-1)
- PRKCZ (protein kinase C zeta)
- SMURF2 (SMAD specific E3 ubiquitin protein ligase 2)
- MTMR4 (myotubularin related protein 4)
- MYC (MYC proto-oncogene, bHLH transcription factor)
- NCOR1 (nuclear receptor corepressor 1)
- SP1 (Sp1 transcription factor)
- SMURF1 (SMAD specific E3 ubiquitin protein ligase 1)
- E2F4 (E2F transcription factor 4)
- UBE2D3 (ubiquitin conjugating enzyme E2 D3)
- USP15 (ubiquitin specific peptidase 15)
- CDKN2B (cyclin dependent kinase inhibitor 2B)
- UBA52 (ubiquitin A-52 residue ribosomal protein fusion product 1)

Link: http://www.reactome.org/PathwayBrowser/#/R-HSA-3656534
